Organism: Homo sapiens
Source: Gene Ontology annotations
Aspect: biological process
Evidence codes: IBA biological aspect of ancestor; IC inferred by curator; IDA direct assay; IEA electronic annotation; IMP mutant phenotype; ISS sequence or structural similarity; NAS non-traceable author statement; TAS traceable author statement

Genes annotated directly (54):
- ATP2A1 (ATPase sarcoplasmic/endoplasmic reticulum Ca2+ transporting 1): involved in, IDA PMID:11402072; IMP PMID:9405806; IEA
- ATP2A3 (ATPase sarcoplasmic/endoplasmic reticulum Ca2+ transporting 3): involved in, TAS PMID:8809064; IEA
- ATP2B2 (ATPase plasma membrane Ca2+ transporting 2): involved in, NAS PMID:1313367; IMP PMID:17234811
- ATP2C1 (ATPase secretory pathway Ca2+ transporting 1): involved in, IMP PMID:10615129; IDA PMID:12707275; IDA PMID:12810057; IDA PMID:16192278; 1 more
- CACNA1D: involved in, IDA PMID:11160515
- CACNA1S: involved in, IDA PMID:9852570
- CACNA2D1: involved in, IDA PMID:11160515; IDA PMID:1309651
- CACNB3: involved in, IDA PMID:11160515; IBA
- CACNB4: involved in, IBA; IEA
- CACNG3: involved in, NAS PMID:10221464; IEA
- CACNG6: involved in, NAS PMID:11170751; IEA
- CACNG7: involved in, NAS PMID:11170751; IEA
- CACNG8: involved in, NAS PMID:11170751; IEA
- CALCRL (calcitonin receptor like receptor): involved in, IDA PMID:10882736
- CATSPER1 (cation channel sperm associated 1): involved in, IDA PMID:14657352; IBA
- CATSPER2 (cation channel sperm associated 2): involved in, IDA PMID:21412338
- CCL3 (C-C motif chemokine ligand 3): involved in, IDA PMID:10734056
- CCL5 (C-C motif chemokine ligand 5): involved in, IDA PMID:10734056
- CCL8 (C-C motif chemokine ligand 8): involved in, IDA PMID:10734056
- CCR1 (C-C motif chemokine receptor 1): involved in, IDA PMID:10734056
- CCR5 (C-C motif chemokine receptor 5): involved in, IDA PMID:8699119
- CDH23 (cadherin related 23): involved in, IMP PMID:17234811
- CHRNA4 (cholinergic receptor nicotinic alpha 4 subunit): involved in, ISS; IBA
- CHRNA7 (cholinergic receptor nicotinic alpha 7 subunit): involved in, IMP PMID:10771023; IDA PMID:8145738; IBA
- CHRNB2 (cholinergic receptor nicotinic beta 2 subunit): involved in, ISS; IBA
- CSN2 (casein beta): involved in, TAS PMID:2387396
- FYN (FYN proto-oncogene, Src family tyrosine kinase): involved in, NAS PMID:7822789
- GHITM (growth hormone inducible transmembrane protein): involved in, IMP PMID:36321428
- GRIN3A (glutamate ionotropic receptor NMDA type subunit 3A): involved in, ISS; IEA
- ITPR1 (inositol 1,4,5-trisphosphate receptor type 1): involved in, NAS PMID:7852357; IEA
- KCNN4 (potassium calcium-activated channel subfamily N member 4): involved in, IDA PMID:18796614
- LETM1 (leucine zipper and EF-hand containing transmembrane protein 1): involved in, IMP PMID:36321428
- PANX1 (pannexin 1): involved in, IMP PMID:16908669
- PKD1 (polycystin 1, transient receptor potential channel interacting): involved in, IDA PMID:27214281; IBA; IEA
- PKD2 (polycystin 2, transient receptor potential cation channel): involved in, IDA PMID:11252306; IDA PMID:27214281; ISS; IEA
- RAMP1 (receptor activity modifying protein 1): involved in, IDA PMID:10882736; IBA
- RAMP2 (receptor activity modifying protein 2): involved in, IDA PMID:10882736; IBA
- RAMP3 (receptor activity modifying protein 3): involved in, IDA PMID:10882736; IBA
- RYR1 (ryanodine receptor 1): involved in, TAS PMID:7511586; IEA; ISS
- RYR2 (ryanodine receptor 2): involved in, IDA PMID:17921453; IEA
- RYR3 (ryanodine receptor 3): involved in, IMP PMID:9395096; IEA
- SLC24A1 (solute carrier family 24 member 1): involved in, NAS PMID:7539424; IEA
- SLC3A2 (solute carrier family 3 member 2): involved in, NAS PMID:3036867
- SLN (sarcolipin): involved in, NAS PMID:9367679
- TMEM165 (transmembrane protein 165): involved in, IDA PMID:32047108; IEA
- TPT1 (tumor protein, translationally-controlled 1): involved in, IC PMID:15958728
- TRPC1 (transient receptor potential cation channel subfamily C member 1): involved in, TAS PMID:8646775
- TRPC3 (transient receptor potential cation channel subfamily C member 3): involved in, TAS PMID:9215637
- TRPC4 (transient receptor potential cation channel subfamily C member 4): involved in, TAS PMID:8646775
- TRPC5 (transient receptor potential cation channel subfamily C member 5): involved in, TAS PMID:10493832
- TRPM2 (transient receptor potential cation channel subfamily M member 2): involved in, TAS PMID:9806837
- TRPV4 (transient receptor potential cation channel subfamily V member 4): involved in, NAS PMID:11025659; IDA PMID:18458941
- TRPV5 (transient receptor potential cation channel subfamily V member 5): involved in, TAS PMID:15665527; IEA; ISS
- TRPV6 (transient receptor potential cation channel subfamily V member 6): involved in, NAS PMID:11278579; IDA PMID:23612980; IMP PMID:29861107; IEA

Genes annotated directly: involved in, IBA (26):
- ANXA6 (annexin A6)
- CACNB1
- CACNB2
- CHRFAM7A (CHRNA7 (exons 5-10) and FAM7A (exons A-E) fusion)
- CHRNA1 (cholinergic receptor nicotinic alpha 1 subunit)
- CHRNA10 (cholinergic receptor nicotinic alpha 10 subunit)
- CHRNA2 (cholinergic receptor nicotinic alpha 2 subunit)
- CHRNA3 (cholinergic receptor nicotinic alpha 3 subunit)
- CHRNA5 (cholinergic receptor nicotinic alpha 5 subunit)
- CHRNA6 (cholinergic receptor nicotinic alpha 6 subunit)
- CHRNA9 (cholinergic receptor nicotinic alpha 9 subunit)
- CHRNB1 (cholinergic receptor nicotinic beta 1 subunit)
- CHRNB3 (cholinergic receptor nicotinic beta 3 subunit)
- CHRNB4 (cholinergic receptor nicotinic beta 4 subunit)
- CHRND (cholinergic receptor nicotinic delta subunit)
- CHRNE (cholinergic receptor nicotinic epsilon subunit)
- CHRNG (cholinergic receptor nicotinic gamma subunit)
- HTR3A (5-hydroxytryptamine receptor 3A)
- HTR3B (5-hydroxytryptamine receptor 3B)
- HTR3C (5-hydroxytryptamine receptor 3C)
- HTR3D (5-hydroxytryptamine receptor 3D)
- HTR3E (5-hydroxytryptamine receptor 3E)
- TRPM1 (transient receptor potential cation channel subfamily M member 1)
- TRPM3 (transient receptor potential cation channel subfamily M member 3)
- TRPM6 (transient receptor potential cation channel subfamily M member 6)
- TRPM7 (transient receptor potential cation channel subfamily M member 7)

Genes annotated directly: involved in, ISS (7):
- CYP27B1 (cytochrome P450 family 27 subfamily B member 1)
- CAMK2A
- CNGA1 (cyclic nucleotide gated channel subunit alpha 1)
- CNGA4 (cyclic nucleotide gated channel subunit alpha 4)
- CNGA2 (cyclic nucleotide gated channel subunit alpha 2)
- CAV1 (caveolin 1)
- CNGB1 (cyclic nucleotide gated channel subunit beta 1)

Genes annotated directly: involved in, IEA (17):
ITPR2 ATP2A2 PLN CACNA2D3 CACNG5 SLC8A1 ATP2B4 SLC30A10 SLC8A2 CACNG2 ATP2C2 CACNG1 SLC8A3 CACNG4 APP SLC30A1 ITPR3

Complexes and other annotated entities (1):
- PKD1-PKD2 Polycystin complex: involved in, IDA PMID:27214281

Further genes annotated to more specific terms (153):
AFG3L2, ANK2, ANO6, ANO9, ASPH, ATP2B1, ATP2B3, CACHD1, CACNA1A, CACNA1B, CACNA1C, CACNA1E, CACNA1F, CACNA1G, CACNA1H, CACNA1I, CACNA2D2, CACNA2D4, CALHM1, CALHM2, CATSPER3, CATSPER4, CCL19, CCL21, CCR7,
CHERP, CRACR2A, CRACR2B, CUL5, DDIT3, DRD2, EDN1, EDNRA, EDNRB, ERO1A, F2R, FAIM2, FASLG, FGF2, FLNA, GAS6, GCK, GP1BA, GP1BB, GP5, GP9, GPM6A, GRIN1, GRIN2A, GRIN2B,
GRIN2C, GRIN2D, GRIN3B, GRINA, GRM7, HSPA9, HTR2A, HTR2B, HTR2C, IBTK, ITGAV, JPH1, JPH2, JPH3, JPH4, LCK, LETM2, MAIP1, MCOLN1, MCOLN2, MCOLN3, MCU, MCUB, MCUR1, MICU1,
MICU2, MICU3, MS4A1, NALCN, NCS1, NOL3, OPRM1, ORAI1, ORAI2, ORAI3, P2RX1, P2RX2, P2RX3, P2RX4, P2RX5, P2RX6, P2RX7, PANX3, PKD1L1, PKD1L2, PKD1L3, PKD2L1, PKD2L2, PKDREJ, PLCB1,
PLCB2, PLCB3, PLCB4, PLCE1, PLCG1, PLCG2, PLCH1, PLCH2, PLCL1, PLCL2, PMPCB, PSEN1, PTPRC, SCN11A, SEC61A1, SELENON, SLC24A2, SLC24A3, SLC24A4, SLC24A5, SLC25A23, SLC35G1, SLC8B1, SMDT1, SRL,
STIM1, STIM2, STIMATE, TMBIM1, TMBIM4, TMBIM6, TMC1, TMC2, TMCO1, TMEM37, TMEM38A, TMEM38B, TMEM65, TPCN2, TRDN, TRPA1, TRPC4AP, TRPC6, TRPC7, TRPM4, TRPM5, TRPM8, TRPV1, TRPV2, TRPV3,
VDAC1, WNT3A, XCL1

GO term: calcium ion transport
The directed movement of calcium (Ca) ions into, out of or within a cell, or between cells, by means of some agent such as a transporter or pore.
Identifier: GO:0006816
Synonyms: calcium transport
Parent terms: is a metal ion transport
Child terms with annotated genes: store-operated calcium entry (10); Golgi calcium ion transport (2); sarcoplasmic reticulum calcium ion transport (13); calcium ion import (34); calcium ion transmembrane transport (202); calcium ion export (4); calcium ion import into cytosol (25)
